Organism: Homo sapiens
Source: DSigDB
Evidence: PubChem bioassay activity

Targets (11):
- CDK5R1 (cyclin dependent kinase 5 regulatory subunit 1): AC50_uM 10.721 uM
- STK33 (serine/threonine kinase 33): AC50_uM 0.939 uM; EC50_uM 3.71 uM
- GSK3A (glycogen synthase kinase 3 alpha)
- GSK3B (glycogen synthase kinase 3 beta): EC50_uM 2.065 uM
- CDC25B (cell division cycle 25B)
- ALDH1A1 (aldehyde dehydrogenase 1 family member A1): Potency 8.9125 uM
- HTT (huntingtin): Potency 22.3872 uM
- PRKD1 (protein kinase D1): DR_IC50uM_Run1 0.741577 uM
- CDK5 (cyclin dependent kinase 5): AC50_uM 10.721 uM
- GFER (growth factor, augmenter of liver regeneration)
- PLK1 (polo like kinase 1): DR_IC50uM_Run1 16.664 uM

Compound: CID755673
